Organism: Nakaseomyces glabratus CBS 138
Source: Gene Ontology annotations
Aspect: biological process
Evidence codes: IEA electronic annotation

Genes annotated directly: acts upstream of or within, IEA (4):
CAGL0F00495g, CAGL0H07535g, CAGL0J02816g, CAGL0J08822g

GO term: positive regulation of proteasomal ubiquitin-dependent protein catabolic process
Any process that activates or increases the frequency, rate or extent of the breakdown of a protein or peptide by hydrolysis of its peptide bonds, initiated by the covalent attachment of ubiquitin, and mediated by the proteasome.
Identifier: GO:0032436
Synonyms: up regulation of proteasomal ubiquitin-dependent protein catabolic process; up-regulation of proteasomal ubiquitin-dependent protein catabolic process; upregulation of proteasomal ubiquitin-dependent protein catabolic process
Parent terms: is a regulation of proteasomal ubiquitin-dependent protein catabolic process; is a positive regulation of proteasomal protein catabolic process; is a positive regulation of ubiquitin-dependent protein catabolic process
Regulates: positively regulates proteasome-mediated ubiquitin-dependent protein catabolic process
